Organism: Rattus norvegicus
Source: Gene Ontology annotations
Aspect: biological process
Evidence codes: IEA electronic annotation

Genes annotated directly (1):
- Tefm: involved in, IEA

GO term: transcription elongation by mitochondrial RNA polymerase
The extension of an RNA molecule after transcription initiation and promoter clearance at mitochondrial promoter by the addition of ribonucleotides catalyzed by a mitchondrial RNA polymerase.
Identifier: GO:0006392
Synonyms: RNA elongation from mitochondrial promoter; transcription elongation from mitochondrial promoter
Parent terms: is a mitochondrial RNA metabolic process; is a DNA-templated transcription elongation; part of mitochondrial transcription
